KP-N-YN
Homo sapiens, Harmonizome dataset GDSC Cell Line Gene Expression Profiles

Human neuroblastoma cell line. (BRENDA Tissue and Enzyme Source Ontology, BTO_0003546)

Set type: cell line
Association: gene-cell line associations by differential expression of gene across cell lines
Measurement: gene expression by microarray

High expression (198):
BCLAF1, GPR22, GRM7, RBMS3, MGC12488, FEV, TH, ADGRB3, RIT2, SNAP91, WDR82, CLASP2, SLC2A3P1, CHORDC1, RBM6, NBEA, TRIM66, MYT1L, DCX, GFRA3, PHF21A, MAB21L1, TOMM20, UNC5C, PANK3,
LRRTM2, STMN2, MEG3, HNRNPDL, MYCN, TWIST1, TSPYL4, ASPHD1, PRSS12, ZCCHC14, DUSP26, SHC3, ATF2, SCN3B, NEFM, SNRPN, HAND2-AS1, MICOS10P1, CEP170, SV2C, MYCNOS, TCERG1, PTBP2, STMN4, HAND2,
ZNF536, TBPL1, ZRSR2P1, ISL1, RRP15, ASIC4, TMEFF1, LIN7C, HSPH1, CCNT2, PREPL, NAA16, LMO1, GPRASP1, USPL1, DNAJB1, RNF44, RTN1, GDAP1L1, HTR1E, RPH3A, FNBP4, EIF1B, HSF2, CXXC4,
HNRNPA0, CAMLG, CHODL, TMOD1, PRR3, DMXL2, HAND1, RFX7, ANK2, PCDHA9, CA11, KCTD3, HDAC2, CBLB, MAB21L2, CAMKV, DOP1A, HSPA1B, CHRNA3, MAP4K4, APC2, PLAA, PHOX2A, NSG2, ZNF606,
SNRPD1, BSN, ZNF263, TAF1A, ICA1, GRIA2, SPHAR, RIMBP2, PARP6, DCLK1, RAPGEF6, SNRPE, SLC6A2, LEPROTL1, CACYBP, TAF7, NLGN4Y, RAB33A, MTPAP, PCGF1, RGS5, HSPE1, KCNB1, PJA1, ZIM2,
GAP43, KCNQ2, MTHFD2L, KIDINS220, FRMD4B, DYRK2, HMBOX1, CLK1, TRMT13, RAB4A, C7, NHLH2, DLGAP2, C5AR1, RNF20, ZC3H14, CDO1, SNRNP200, SCHIP1, CBR4, CCNB1IP1, PHOX2B, CHST1, ITPR1, PGAP1,
HS3ST2, TERF2IP, GRK3, CAMSAP1, CDKN1B, HNRNPH3, PRPF38B, ZMIZ1, NELL1, FOXO3, ARC, NNAT, TEX10, CHGA, DNAJB5, MLH1, MTMR6, KHDRBS3, SMAD5, CRMP1, ZEB1, CACNA2D1, TFAP2B, ELN, GNAO1,
PTPN4, DCHS1, ELAVL4, ENPP2, ALK, LUC7L, ZNF749, AGTPBP1, FAIM2, LINC02249, ZNF510, DBH, ARID4B, ZFP37, PRRX2, RBMX, RFPL1S, CACNA2D2, FRZB, LRRN3, PKNOX1, UBE2B, DPT

Low expression (491):
SUCLG2 IL17RA FBXW4 SFMBT1 CSF1R RGS19 TRADD NECTIN2 SLC61A1 GPR157 RAB4B LHPP TFAP2A MED8 TRAPPC3 NR4A2 NPC2 SCP2 ELOVL1 GNA13 RREB1 AOX1 CCR2 COL9A2 FLII
ELF5 LDLRAP1 MAP3K6 TTC4 HLA-E CAP1 NHERF1 RNF167 ECHS1 GGCX MKNK1 HOXB7 MYO15B POP5 NECAP2 DOCK6 HIF1AN VASP NTF3 IFI35 DHRS7B ELAVL1 CD84 GNG5 GSS
PDE7B PPT1 RASSF4 EFCAB14 EFNA4 KLF2 AP2S1 FXYD5 IPO13 EPOR SP110 IFITM3 GPN2 SLC9A1 DNAJC16 RIN3 PIGV BLTP2 MUSK MAN2A1 IFT20 RELB IL13 LCN1 NOL10
RNASE4 PYCR3 OAS3 TRIM31 ITPKB ZIC4 HDAC1 HMGCL PSMB9 OTOR DTX2 MAGEA4 PALS1 MTF1 MED18 TNFRSF12A HTR7 PTHLH TMEM50A SH2D3A SERTAD3 NEURL1 SYNGR2 MFN2 RER1
GALE BACE2 MYOF RBKS LYPLA2 MR1 CXCR2 HECTD3 MYO1F KCNN4 CD163 MTOR IER3 MIPEP NRDC PRSS16 CLPTM1 MT1X PDCD1 LENEP ERI3 TESK2 GPBP1L1 ANGEL1 PFN1
BLVRB ARHGAP45 SLC10A3 PPCS NFS1 ISG15 PHF11 SLC66A3 MAN2B2 PBXIP1 ITPR3 IFITM1 TAS2R16 MAPKAPK3 NFE2L3 CEACAM1 TGFB1 CPT1A IFI30 CIB1 ARSL FAM76A PTP4A2 CEMIP2 CD37
FUT2 TNFRSF11A GRN PLEKHF2 DNAJC1 FGG ATXN3L CDC42EP1 MYO10 SPDEF KCNMB1 ZFR2 CASP7 SNX11 BTC SCNN1G DUSP22 SUOX ACO1 SDHC DUOX2 HCLS1 UBL4A PITPNA CCL20
RAB29 TMEM106C SIX1 CCDC69 AKR7A2 NCR2 ITGA5 APOC3 ACADVL MARCHF2 CTSA CSF2RA SH3BGRL3 ADCYAP1 HCRT COQ10B PI4KB ZDHHC24 EDEM2 XKR8 TEP1 EVI2B MYCBP C8B ATP4A
PSMB2 ELF4 LTBP4 UGT2B4 SDF4 SDHB DNAJC15 POLR1G ZMYM6 CFD IQSEC2 KANK3 MT2A TAP1 TAL1 CAPG HIGD1B IL13RA1 TSPAN12 ATP5IF1 TESC MT1G GIP TGM2 CDK11B
SIRT7 DUX1 TNNT1 MYO1D DDI2 BRMS1 HOXA6 DERL2 CLDN8 TMEM134 ACTG2 ADRM1 YIPF1 MICB MECR LEPROT TFF1 CDKL5 ALDH4A1 FHL5 HLA-DRB4 GPR17 TRIM62 TCF7 SLC7A10
RRBP1 CLDN1 MAPKAPK2 LCP2 TLR3 ATP4B STXBP2 SNCG AKAP3 TMEM63A PIK3CD ALPI HLA-DRB6 MGST2 KRT36 TGFBR2 AAMP ZNF552 CX3CR1 CDS1 CYLC2 FPR2 FZD5 SLK NADSYN1
CYB5R2 F2 RAB27B DCHS2 PLSCR2 ATP11A RABEP2 ZDHHC18 LYZL6 MT1H UROD SATB2 MNDA POMGNT1 LAMTOR2 CPT2 RHCE SLC25A44 SLC52A2 NOTCH2NLA RNF19B VAMP8 MET CER1 C1RL
MRPS12 B4GALT1 MS4A12 ICAM3 ARHGAP1 LUZP1 PMCHL1 DAB2 MT1F ADAM7 PSPN SKAP2 MLH3 HNF4G NDOR1 EGLN1 CIDEA PEX10 TNNT2 ERAP2 PLAUR NPAS1 PIGL KCNS3 ARAF
GSTK1 SH2D1A RRAS ADAMTS6 NCSTN MYO19 ZNF576 SLC35D1 STX4 ALOX12B VTN TMEM127 MSRB1 CPD STEAP1 P2RX1 VRK3 CRIM1 ARF3 TRIM17 HPS1 DVL1 TMBIM6 PLAAT4 ERAL1
SLC39A1 MOS HLA-C GZMH SREBF1 STAT3 DHDDS BCL7C SNHG3 CASP8 TPD52L1 RPA1 PGAP6 PAWR PSG3 WDR1 HSDL2 ZBTB16 HSPB8 PPCDC EDDM3A HOXA5 GIMAP4 SLC27A6 WNT7A
CFP CTDSP1 DDX4 RRAGC SLC26A6 WIPI2 PARVB AP2B1 GPR132 AMACR IFNA10 SLC38A3 TRIM58 GABRE IRF3 CNGA1 TAPBPL SMR3B PSME2 CPZ SP100 EBNA1BP2 LCT S100A10 PLAAT3
PEF1 TPMT WHRN GPS2 NMT1 ZNF544 GCK ERLIN1 ETHE1 WIPI1 CLN3 GBA3 MAP3K11 EFHD2 NADK IFIH1 TAP2 G6PD SPATA1 AASS LILRB4 PRAMEF5 ADGRV1 EMC6 GRIP1
CASP9 TULP1 NOX3 PKP3 VAMP3 RPGRIP1 SERPINA2 PLAC8 VWA1 RALB ATP6V0B CD28 EHD4 DLX2 TNFAIP1 HSPB3 RASSF7 CAPN1 AGPAT2 S1PR5 HECW1 SELPLG RPS6KA1 FAT2 FPGT
HEY2 MMP3 ZNHIT1 CMPK1 GNPTAB OR2J3 ANXA3 TNP1 CENPS CLDN16 IKZF4 ADGRF1 HTATIP2 HPS6 EXOC7 FOXJ1 LINC00869 KATNIP KANK1 ADAM5 GJA8 OR51E2 APBA1 CLEC1A LGI2
PDE3A TP53TG1 CYB561D2 VIPR2 EHD1 PVR NAT1 FRAS1 MRM1 CASP6 ANXA2 TAX1BP3 KIAA0319L CD82 PNPLA2 OCEL1
